Organism: Homo sapiens
Source: Enrichr library Rummagene signatures
Set type: gene sets mined from supplementary tables of open-access papers
Resource: https://rummagene.com/

Labelled up (320):
JAKMIP1 FAM90A19 IL18RAP RCAN2 JPT1 CD300LD SRA1 IFI35 PLPPR2 SOCS3 ASPRV1 SPON2 INSL3 MAST4 CCR1 KIR2DP1 C2 CNIH4 SHISA5 MCEMP1 COX6B2 ISG15 RPH3A ZBP1 CD163
ITPKC PPM1N TOM1 UBE2F S1PR4 SQOR CMKLR1 IFIT1B MT2A SCRG1 NECAB1 NDUFC2-KCTD14 S100A11 CCDC159 CXCR1 SLC2A14 HOXC4 CARMIL3 BATF CACNA1E FCER1G BASP1 HS3ST3A1 KIR2DL4 LRRC37A2
FAM90A18 RAB24 ZMAT5 NOD2 KIR2DL5A GADD45B CADM4 SERPING1 GRN LILRA2 MSRB1 OAS1 SERPINB1 ALPL NECAB2 FTH1 SEMA3B GALK1 ZYX SHD IL20RB INHBE EXOSC4 TMEM273 MACROD2
IL10RB FCGR3B TNFSF13B PLB1 AP3B2 SPI1 FAM90A23 LMNB1 BEAN1 RNF112 ZNF438 LRRC43 RAB36 RNF166 LILRA4 S100Z PMF1-BGLAP FAM90A15 FAM90A10 SLC2A3 METTL9 GYG1 FCGR2A RNASE4 GNG5B
OR2B6 FTL CDK5RAP2 SEMA6B NAPRT USP10 CPLX2 C3AR1 ADGRG3 C1QC KIR2DL3 HOXC5 LMTK1 RDH10 FAM90A22 ANGPTL6 MARCO COL18A1 KCNE1 CLIC1 DSP ETS2 FCN1 VPS9D1 NFE2
CYSTM1 PRKCG FAM90A14 KIR2DS2 UBALD2 MX1 IGFLR1 SMARCD3 LGI2 ABHD11 SLC26A8 PPDPF CD177 LRG1 FAM90A13 SIGLEC5 LRRC37A3 LYRM1 SPACA6 PEX11G TK2 IFITM3 FAM90A12 PRR22 NSG2
PMF1 NSUN7 PRSS23 CD55 MMP17 B3GNT7 ACVRL1 ISG20 ABHD17C LILRA1 CTSB IFIT3 KIFC3 PROK2 FAM90A16 KRT5 NCF4 OPLAH CCDC71L LILRA3 IL1R2 IFITM2 NECTIN2 KIR2DL5B PRSS36
SH2B2 PDCD1LG2 ZMAT4 ALOX5AP FGD4 FAM90A20 APBB2 KIR2DS5 ROPN1L CLDN11 FUT7 PRF1 MYO10 TMEM120A FAM90A1 BLOC1S1 CLEC4E QPCT NTN4 PPP1R14A IFIT1 SYTL3 ST3GAL4 GALNT14 KIR2DS1
RHBDD2 KIR2DL1 MBOAT7 MAPK15 CXCR2 LRRC37B SIPA1L2 ATOX1 ARID5A SH2D2A LILRB5 NUCB1 FCN2 LRRC37A DHRS13 AIM2 FAM90A24 ADGRG1 GRINA TBKBP1 RSAD2 RGS9 B3GAT1 SAMSN1 FAM90A8
FCGR3A CYP2J2 LILRA6 OAZ1 GBGT1 SECTM1 PROC S100A9 KIR3DL1 INHBB IL1RN KAZALD1 CST7 MPZ KIR3DP1 DRAP1 BLK TNFSF10 FAM90A5 KIR2DS3 LAMB3 TOGARAM2 OSGIN1 COLGALT2 MROH6
AURKAIP1 SELPLG MT1X OASL CTDP1 MAP2K6 PLA2G7 SLC67A2 CERCAM HES1 TLR5 FAM90A9 MXD3 TMIGD3 MSLN CLEC4C IRF7 BORCS8 GABARAP NDUFC2 FCGR2C FAM90A7 LILRB2 CHSY1 KREMEN1
MX2 VWA3B GNG5 TNFAIP6 FCGR2B SIGLEC14 KIR2DS4 DDAH2 HS3ST3B1 POR KIR3DS1 ENKD1 KIR3DL2 TNFRSF18 FLOT1 HLX FAM90A27P FLOT2 ADM2 EXOC3L1 CES1 KIR2DL2 TMTC1 MKNK1 HFE
ITGA7 RHOG ETV5 GPR153 TCN2 FADS2 S100A6 PHC2 OOSP1 FAM90A17 CES1P1 SAP30 FAM90A2P KIR3DL3 FAM90A26 PLXND1 AGPAT4 FRMD4B LILRB1 GLIPR2

Gene list: PMC9473489-CTM2-12-e990-s010.xlsx-five UP DEGs list-Unnamed 1
Study: PMC9473489
